Organism: Homo sapiens
Source: Harmonizome dataset GeneRIF Biological Term Annotations
Set type: biological term
Association: gene-biological term associations from literature-supported statements describing functions of genes
Measurement: association by literature curation

Genes (9):
- APP (amyloid beta precursor protein)
- PLAU (plasminogen activator, urokinase)
- CCN1 (cellular communication network factor 1)
- MMP1 (matrix metallopeptidase 1)
- APOH (apolipoprotein H)
- BDNF (brain derived neurotrophic factor)
- NUP214 (nucleoporin 214)
- NUMB (NUMB endocytic adaptor protein)
- CD248 (CD248 molecule)

Set: domainspecific
